Organism: Homo sapiens
Source: Probes & Drugs

Targets (5):
- CHRM1 (cholinergic receptor muscarinic 1): cellular pActivity 4.42
- CHRM2 (cholinergic receptor muscarinic 2): cellular pActivity 5.37
- CHRM3 (cholinergic receptor muscarinic 3): cellular pActivity 4.74
- CHRM4 (cholinergic receptor muscarinic 4): cellular pActivity 4.29
- CHRM5 (cholinergic receptor muscarinic 5): cellular pActivity 4.72

Compound: PD218351
